GO term: transforming growth factor beta receptor signaling pathway
Species: Homo sapiens
Database: Gene Ontology annotations
Description: The series of molecular signals initiated by an extracellular ligand binding to a transforming growth factor beta receptor on the surface of a target cell, and ending with the regulation of a downstream cellular process, e.g. transcription.
Identifier: GO:0007179
Synonyms: TGF-beta receptor signaling pathway; TGF-beta receptor signalling pathway; TGFbeta receptor signaling pathway; TGFbeta receptor signalling pathway; transforming growth factor beta receptor signalling pathway
Parent terms: is a transforming growth factor beta receptor superfamily signaling pathway; part of cellular response to transforming growth factor beta stimulus
Child terms with annotated genes: transforming growth factor beta receptor complex assembly (3)
Aspect: biological process
Evidence codes: IBA biological aspect of ancestor; IC inferred by curator; IDA direct assay; IEA electronic annotation; IEP expression pattern; IGI genetic interaction; IMP mutant phenotype; ISS sequence or structural similarity; NAS non-traceable author statement; TAS traceable author statement

Genes annotated directly (69):
- ACVR1 (activin A receptor type 1): involved in, IDA PMID:8242742; IBA; IEA
- ACVRL1 (activin A receptor like type 1): involved in, IDA PMID:15702480; IBA
- ADAM9 (ADAM metallopeptidase domain 9): involved in, IMP PMID:11955914; IBA; ISS PMID:8647900
- APPL1 (adaptor protein, phosphotyrosine interacting with PH domain and leucine zipper 1): involved in, IMP PMID:26583432; IEA
- APPL2 (adaptor protein, phosphotyrosine interacting with PH domain and leucine zipper 2): involved in, IMP PMID:26583432; IEA
- ARRB2 (arrestin beta 2): involved in, IDA PMID:12958365
- BMPR1A (bone morphogenetic protein receptor type 1A): involved in, IMP PMID:36641752; TAS PMID:8397373
- CDH5 (cadherin 5): involved in, IDA (has input TGFB1; occurs in cerebral cortex endothelial cell) PMID:21168935
- CDKN2B (cyclin dependent kinase inhibitor 2B): involved in, IDA PMID:8078588
- CITED1 (Cbp/p300 interacting transactivator with ED-rich tail 1): involved in, IDA PMID:9707553
- CLDN5 (claudin 5): involved in, IDA (has input TGFB1; occurs in cerebral cortex endothelial cell) PMID:21168935
- COL1A2 (collagen type I alpha 2 chain): involved in, IDA PMID:17217948
- COL3A1 (collagen type III alpha 1 chain): involved in, IDA PMID:16360482
- DAB2 (DAB adaptor protein 2): involved in, IDA PMID:11387212
- ENG (endoglin): involved in, IDA PMID:12015308; IDA PMID:18223685
- FERMT2 (FERM domain containing kindlin 2): involved in, IMP PMID:21325030
- FNTA (farnesyltransferase, CAAX box, subunit alpha): involved in, TAS PMID:8599089
- FOS (Fos proto-oncogene, AP-1 transcription factor subunit): involved in, IDA PMID:9732876
- FOXH1 (forkhead box H1): involved in, TAS PMID:9702198; ISS; IBA; IEA
- FSHB (follicle stimulating hormone subunit beta): involved in, IEP PMID:14557487
- FURIN (furin, paired basic amino acid cleaving enzyme): involved in, TAS
- GCNT2 (glucosaminyl (N-acetyl) transferase 2 (I blood group)): involved in, IMP (happens during epithelial to mesenchymal transition) PMID:21750175; IBA
- GDF10 (growth differentiation factor 10): involved in, TAS PMID:8679252
- GDF15 (growth differentiation factor 15): involved in, TAS PMID:9348093
- GDF5 (growth differentiation factor 5): involved in, TAS PMID:7961761
- GDF9 (growth differentiation factor 9): involved in, TAS PMID:7760846
- HPGD (15-hydroxyprostaglandin dehydrogenase): involved in, IDA PMID:15574495
- ID1 (inhibitor of DNA binding 1): involved in, TAS PMID:14522471
- ITGB5 (integrin subunit beta 5): involved in, IMP (occurs in mammary gland epithelial cell) PMID:24036928; IBA; IEA
- JUN (Jun proto-oncogene, AP-1 transcription factor subunit): involved in, IDA PMID:9732876
- LEFTY1 (left-right determination factor 1): involved in, TAS PMID:10053005
- LRRC32 (leucine rich repeat containing 32): involved in, IDA PMID:19750484
- LTBP2 (latent transforming growth factor beta binding protein 2): involved in, TAS PMID:8697098; IEA
- LTBP3 (latent transforming growth factor beta binding protein 3): involved in, IMP (has input TGFB1) PMID:18672106; IBA; IEA
- MAP3K7 (mitogen-activated protein kinase kinase kinase 7): involved in, TAS PMID:9466656
- MIR183 (microRNA 183): involved in, IDA (occurs in natural killer cell) PMID:24586048
- MIR212 (microRNA 212): involved in, IMP PMID:25217442
- MIR26A1 (microRNA 26a-1): involved in, IDA (occurs in aortic smooth muscle cell) PMID:20857419
- MIR30A (microRNA 30a): involved in, IDA (occurs in endothelial cell of umbilical vein) PMID:23960241
- NLK (nemo like kinase): involved in, IMP PMID:15004007
- PSG9 (pregnancy specific beta-1-glycoprotein 9): involved in, IDA PMID:27389696
- PTK2 (protein tyrosine kinase 2): involved in, IDA (has input TGFB1) PMID:24036928
- PTPRK (protein tyrosine phosphatase receptor type K): involved in, IDA PMID:15899872
- PXN (paxillin): involved in, IDA PMID:24036928; IBA
- RGCC (regulator of cell cycle): involved in, IMP (causally upstream of positive regulation of epithelial to mesenchymal transition) PMID:19158077; IBA
- SIRT1 (sirtuin 1): involved in, IDA (occurs in endothelial cell of umbilical vein) PMID:23960241
- SKI (SKI proto-oncogene): involved in, NAS PMID:14583455
- SMAD1 (SMAD family member 1): involved in, NAS PMID:8663601; IDA PMID:9389648; IBA
- SMAD2 (SMAD family member 2): involved in, IDA PMID:18548003; NAS PMID:35359452; IDA PMID:8752209; IMP PMID:8980228; 5 more
- SMAD3 (SMAD family member 3): involved in, IDA PMID:10823886; IDA PMID:18548003; IDA PMID:21947082; IDA PMID:28467929; 6 more
- SMAD4 (SMAD family member 4): involved in, IDA PMID:10823886; IGI with RNAcentral:URS0000554A4F_9606 (part of extrinsic apoptotic signaling pathway) PMID:22821565; IMP (occurs in lens epithelial cell; part of cellular response to transforming growth factor beta stimulus; part of epithelial to mesenchymal transition) PMID:23221074; IMP PMID:25514493; 8 more
- SMAD5 (SMAD family member 5): involved in, NAS PMID:10708948; IBA
- SMAD7 (SMAD family member 7): involved in, IDA (has input TGFB1) PMID:18593713
- SRC (SRC proto-oncogene, non-receptor tyrosine kinase): involved in, IMP (occurs in mammary gland epithelial cell) PMID:24036928
- STAT3 (signal transducer and activator of transcription 3): involved in, IGI with TGFB1 (occurs in smooth muscle cell of the pulmonary artery) PMID:28467929
- TGFB1 (transforming growth factor beta 1): involved in, IDA PMID:11157754; IDA (has input TGFB1) PMID:12574355; IDA PMID:1333888; IDA PMID:15334054; 19 more
- TGFB2 (transforming growth factor beta 2): involved in, IDA PMID:11157754; IDA PMID:1333888; IDA PMID:17192487; IDA (part of epithelial to mesenchymal transition) PMID:18223299; 3 more
- TGFB3 (transforming growth factor beta 3): involved in, IDA PMID:11157754; IDA PMID:1333888; IDA PMID:18718461; ISS; 1 more
- TGFBR1 (transforming growth factor beta receptor 1): involved in, IDA PMID:11157754; IDA PMID:12065756; IC PMID:1326540; IDA PMID:1333888; 11 more
- TGFBR2 (transforming growth factor beta receptor 2): involved in, IMP PMID:11157754; IDA PMID:12015308; IC PMID:1326540; IDA PMID:1333888; 6 more
- TGFBR3 (transforming growth factor beta receptor 3): involved in, IMP PMID:11157754; IDA PMID:12958365; IDA (occurs in epithelial cell; has input TGFBR3) PMID:29130787; IMP (occurs in vein endothelial cell; part of positive regulation of cell migration involved in sprouting angiogenesis; has input TGFBR3) PMID:30467960; 3 more
- TGFBRAP1 (transforming growth factor beta receptor associated protein 1): involved in, TAS PMID:9545258
- USP15 (ubiquitin specific peptidase 15): involved in, IDA PMID:21947082
- USP9X (ubiquitin specific peptidase 9 X-linked): involved in, IMP PMID:19135894
- USP9Y (ubiquitin specific peptidase 9 Y-linked): involved in, ISS
- WFIKKN2 (WAP, follistatin/kazal, immunoglobulin, kunitz and netrin domain containing 2): involved in, IBA; ISS PMID:12595574
- ZFYVE9 (zinc finger FYVE-type containing 9): involved in, NAS PMID:10615055; IMP PMID:9865696; IBA
- ZMIZ1 (zinc finger MIZ-type containing 1): involved in, IDA PMID:16777850
- ZYX (zyxin): involved in, IMP (occurs in mammary gland epithelial cell) PMID:24036928; IBA; IEA

Genes annotated directly: involved in, IBA (7):
SMAD9, CITED2, TGFBR3L, GDF11, WFIKKN1, DUSP22, MSTN

Genes annotated directly: involved in, IEA (4):
SPI1, CCN3, PARP1, CREB1

Shown not to apply (5):
- APOA1 (apolipoprotein A1): involved in, IDA PMID:23726972
- ENG : involved in, IDA PMID:18223685
- ITGB1 (integrin subunit beta 1): involved in, IMP PMID:24036928
- PIAS2 (protein inhibitor of activated STAT 2): involved in, IDA PMID:16777850
- ZMIZ2 (zinc finger MIZ-type containing 2): involved in, IDA PMID:16777850

Complexes and other annotated entities (7):
- TGF-beta-3-TGFR complex: involved in, IDA PMID:1333888
- SMAD2-SMAD3-SMAD4 complex: involved in, NAS PMID:35359452
- SMAD1-SMAD4 complex: involved in, IDA PMID:9389648
- TGF-beta-1 complex: involved in, IDA PMID:1333888
- TGF-beta-1-TGFR complex: involved in, IDA PMID:1333888
- TGF-beta-2 complex: involved in, IDA PMID:1333888
- TGF-beta-3 complex: involved in, IDA PMID:1333888

Further genes annotated to more specific terms (2):
EID2 FMOD
